microRNA set: FAM46A
Species: Homo sapiens
Database: miEAA, NPInter mature

microRNAs (45):
- hsa-miR-3154
- hsa-miR-1267
- hsa-miR-1208
- hsa-miR-92a-1-5p
- hsa-miR-188-3p
- hsa-miR-363-3p
- hsa-miR-16-1-3p
- hsa-miR-576-3p
- hsa-miR-659-3p
- hsa-miR-548g-3p
- hsa-miR-30c-1-3p
- hsa-miR-30d-3p
- hsa-miR-532-3p
- hsa-miR-105-3p
- hsa-miR-223-3p
- hsa-miR-129-2-3p
- hsa-miR-662
- hsa-miR-205-3p
- hsa-miR-642a-5p
- hsa-miR-3132
- hsa-miR-1179
- hsa-miR-346
- hsa-miR-367-3p
- hsa-miR-30a-3p
- hsa-miR-520d-3p
- hsa-miR-4328
- hsa-miR-30e-3p
- hsa-miR-1283
- hsa-miR-218-1-3p
- hsa-miR-126-3p
- hsa-miR-548d-3p
- hsa-miR-30b-3p
- hsa-miR-548c-3p
- hsa-miR-144-3p
- hsa-miR-130a-3p
- hsa-miR-1251-5p
- hsa-miR-762
- hsa-miR-25-3p
- hsa-miR-570-3p
- hsa-miR-32-3p
- hsa-miR-653-5p
- hsa-miR-524-3p
- hsa-miR-92b-3p
- hsa-miR-665
- hsa-miR-551b-3p
